# GO0005881 cytoplasmic microtubule

Organism: Rattus norvegicus
Source: miEAA, miRWalk GO mature

microRNAs (1):
- rno-miR-290
